# tRNA-uridine aminocarboxypropyltransferase activity

Organism: Dictyostelium discoideum
Source: Gene Ontology annotations
Aspect: molecular function
Evidence codes: IEA electronic annotation

Catalysis of the reaction: a uridine in tRNA + S-adenosyl-L-methionine = a 3-[(3S)-3-amino-3-carboxypropyl]uridine in tRNA + S-methyl-5'-thioadenosine + H+.

Genes annotated directly (2):
- DDB_G0293222 (hypothetical protein): enables, IEA
- DDB_G0278491 (hypothetical protein): enables, IEA

Identifier: GO:0016432
Parent terms: is a transferase activity, transferring alkyl or aryl (other than methyl) groups; is a catalytic activity, acting on a tRNA
